Structure: trunk (part 1 of 2)
Species: Mus musculus
Database: Alliance of Genome Resources curated wild-type expression
Identifier: EMAPA:31857
Parent terms: is a body region
Child terms with annotated genes: trunk mesenchyme (2096); body wall (152); abdominal segment of trunk (290); back of trunk (252); thoracic segment of trunk (1343); trunk musculature (281); trunk surface ectoderm (9); trunk blood vessel (42); trunk connective tissue (9); trunk nerve (1); trunk organ (1); trunk skin (17)
Aspect: anatomical structure
Further genes annotated only to more specific terms: 2939

Genes expressed here (569):
- 1110006E14Rik: (TS23, RNA in situ) PMID:23832304
- Abi1 (abl interactor 1): (TS22, western) PMID:10995551; (TS21, western) PMID:10995551; 2 more
- Abi2: (TS23, western) PMID:10995551; (TS21, western) PMID:10995551; 2 more
- Abl1: (TS21, western) PMID:10995551; (TS24, western) PMID:10995551; 2 more
- Acaa1a: (TS19, western) PMID:11171065; (TS19, northern) PMID:11171065
- Acox1: (TS19, northern) PMID:11171065; (TS19, western) PMID:11171065; 1 more
- Acox2: (TS19, northern) PMID:11171065
- Acta1: (TS27, northern) PMID:9609818
- Actc1: (TS15, RT-PCR) PMID:28893950
- Adamts1: (TS26, RNA in situ) PMID:12049787
- Adgra2: (TS19, knock-in reporter) PMID:21282641
- Afp: (TS17, RT-PCR) PMID:11027604
- Ahnak (AHNAK nucleoprotein): (TS13, immunohistochemistry) PMID:14516657
- Ahr (aryl-hydrocarbon receptor): (TS23, RNA in situ) PMID:9545558
- Alb: (TS17, RT-PCR) PMID:11027604
- Alcam: (TS15, immunohistochemistry) PMID:17409743; (TS12, RNA in situ) PMID:17409743
- Aldh1a2: (TS15, RNA in situ) PMID:9106168; (TS16, RNA in situ) PMID:8797830; 6 more
- Alk: (TS17, immunohistochemistry) PMID:16458083
- Apln: (TS13, RNA in situ) PMID:17412318
- Aprt: (TS17, RNA in situ) PMID:26238476
- Aqp8: (TS27, RT-PCR) PMID:9388476
- Arfgef2: (TS25, RNA in situ) PMID:16320251
- Arhgap8: (TS17, RNA in situ) PMID:26238476
- Arid5b: (TS21, RNA in situ) PMID:11404092
- Arnt: (TS23, RNA in situ) PMID:9545558
- Arnt2: (TS23, RNA in situ) PMID:9545558
- Asph: (TS17, RT-PCR) PMID:16104381
- Aspn: (TS23, RNA in situ) PMID:11152695
- Atf4: (TS21, RT-PCR) PMID:11025215
- Atp2a1: (TS28, RT-PCR) PMID:22846424; (TS21, RT-PCR) PMID:22846424
- Atp8b3: (TS26, RT-PCR) PMID:12652657
- Atp9a: (TS22, RT-PCR) PMID:11161784; (TS20, RT-PCR) PMID:11161784
- Atrx: (TS21, RNA in situ) PMID:7874112; (TS19, RNA in situ) PMID:7874112
- B3gnt2 (UDP-GlcNAc:betaGal beta-1,3-N-acetylglucosaminyltransferase 2): (TS19, northern) PMID:11210191
- Bag3: (TS26, western) PMID:10597216; (TS22, western) PMID:10597216
- BC106175: (TS26, RT-PCR) PMID:12652657
- Bid: (TS26, northern) PMID:9721221; (TS20, northern) PMID:9721221
- Bmi1: (TS23, northern) PMID:9009205; (TS25, northern) PMID:9009205; 2 more
- Bmp4: (TS19, immunohistochemistry) PMID:18087045; (TS13, RNA in situ) PMID:7915533; 1 more
- Bmp7: (TS20, knock-in reporter) PMID:19159697
- Brca1: (TS13, RT-PCR) PMID:24913804; (TS15, RT-PCR) PMID:24913804
- Brca2: (TS13, RT-PCR) PMID:24913804; (TS15, RT-PCR) PMID:24913804
- Btg2: (TS19, RNA in situ) PMID:15542835
- C2: (TS21, RT-PCR) PMID:8138038; (TS16, RT-PCR) PMID:8138038; 4 more
- C3: (TS20, RT-PCR) PMID:8138038; (TS23, RT-PCR) PMID:8138038; 4 more
- C4b: (TS25, RT-PCR) PMID:8138038; (TS16, RT-PCR) PMID:8138038; 3 more
- Ca1: (TS28, RT-PCR) PMID:23233153
- Ca10: (TS28, RT-PCR) PMID:23233153
- Ca11: (TS28, RT-PCR) PMID:23233153
- Ca12: (TS28, RT-PCR) PMID:23233153
- Ca13: (TS28, RT-PCR) PMID:23233153
- Ca14: (TS28, RT-PCR) PMID:23233153
- Ca15: (TS28, RT-PCR) PMID:23233153
- Ca2 (carbonic anhydrase 2): (TS28, RT-PCR) PMID:23233153
- Ca3: (TS28, RT-PCR) PMID:23233153
- Ca4: (TS28, RT-PCR) PMID:23233153
- Ca5a: (TS28, RT-PCR) PMID:23233153
- Ca5b: (TS28, RT-PCR) PMID:23233153
- Ca6: (TS28, RT-PCR) PMID:23233153
- Ca7: (TS28, RT-PCR) PMID:23233153
- Ca8: (TS28, RT-PCR) PMID:23233153
- Ca9 (carbonic anhydrase 9): (TS28, RT-PCR) PMID:23233153
- Cacna1d: (TS21, RT-PCR) PMID:22846424; (TS28, RT-PCR) PMID:22846424
- Cacng2: (TS22, RT-PCR) PMID:15677329; (TS20, RT-PCR) PMID:15677329
- Cacng4: (TS22, RT-PCR) PMID:15677329; (TS17, RT-PCR) PMID:15677329; 1 more
- Cask: (TS20, northern) PMID:9787075; (TS23, northern) PMID:9787075; 2 more
- Casp3: (TS20, western) PMID:31519886; (TS24, western) PMID:29203883
- Cat: (TS19, RT-PCR) PMID:37569637
- Cbx1: (TS22, northern); (TS20, northern)
- Cbx3: (TS20, northern); (TS22, northern)
- Ccl21a: (TS17, immunohistochemistry) PMID:29877568
- Ccnd3 (cyclin D3): (TS12, RNA in situ) PMID:9603423; (TS13, RNA in situ) PMID:9603423
- Cd4: (TS20, immunohistochemistry) PMID:10875923
- Cdc20: (TS21, RT-PCR) PMID:23463509
- Cdc45: (TS16, RT-PCR) PMID:15778864
- Cdh1: (TS20, RT-PCR) PMID:11376485
- Cdh15: (TS20, RT-PCR) PMID:33527978; (TS16, RT-PCR) PMID:7588068; 1 more
- Cdh17: (TS20, RT-PCR) PMID:11376485
- Cdh2: (TS17, RT-PCR) PMID:19429912; (TS20, RT-PCR) PMID:33527978
- Cdh5: (TS17, RT-PCR) PMID:25290738; (TS21, RT-PCR) PMID:25290738; 2 more
- Cdkn1a: (TS17, RT-PCR) PMID:15459098
- Cdo1: (TS17, RNA in situ) PMID:26119969
- Chd7: (TS17, RT-PCR) PMID:16104381
- Chrd: (TS12, RT-PCR) PMID:12397106
- Chrnd: (TS27, northern) PMID:9609818
- Chst15: (TS14, RNA in situ) PMID:17051481
- Cited4: (TS17, RNA in situ) PMID:26238476
- Ckm: (TS27, northern) PMID:9609818
- Clcn1: (TS28, RT-PCR) PMID:22846424; (TS21, RT-PCR) PMID:22846424
- Clec3b (C-type lectin domain family 3, member b): (TS27, northern) PMID:9705231
- Clvs1: (TS17, RT-PCR) PMID:16104381
- Cma1: (TS26, RNA in situ) PMID:16777228
- Col2a1: (TS15, RNA in situ) PMID:12895028; (TS20, RNA in situ) PMID:12895028
- Comt: (TS16, RT-PCR) PMID:15778864
- Cpgi5563: (TS20, RT-PCR) PMID:31354981
- Cr1l (complement C3b/C4b receptor 1 like): (TS18, RT-PCR) PMID:8138038; (TS21, RT-PCR) PMID:8138038; 4 more
- Cr2: (TS23, RT-PCR) PMID:8138038; (TS25, RT-PCR) PMID:8138038; 4 more
- Crabp1: (TS15, RNA in situ) PMID:27026076
- Crabp2: (TS21, northern) PMID:2166951; (TS22, RNase protection) PMID:1334737; 1 more
- Cradd: (TS17, knock-in reporter) PMID:15865046; (TS15, knock-in reporter) PMID:15865046
- Crebbp: (TS12, western) PMID:15340071
- Crk: (TS17, western) PMID:7478571; (TS20, western) PMID:7478571; 1 more
- Crkl: (TS16, RT-PCR) PMID:15778864; (TS22, western) PMID:7478571; 2 more
- Csf2rb: (TS12, RT-PCR) PMID:7588067
- Csf3: (TS21, RT-PCR) PMID:8138038; (TS25, RT-PCR) PMID:8138038; 4 more
- Ctsk: (TS26, RT-PCR) PMID:12652657
- Cux1: (TS16, western) PMID:1363085; (TS20, western) PMID:1363085; 1 more
- Cxcl14: (TS17, RNA in situ) PMID:21038449; (TS19, RNA in situ) PMID:21038449
- Cxcl2: (TS21, immunohistochemistry) PMID:11444905
- Cxcr4: (TS22, RNA in situ) PMID:10479460
- Cyp26a1: (TS20, RT-PCR) PMID:9228041
- Cyp26b1: (TS15, RNA in situ) PMID:11520679; (TS20, RNA in situ) PMID:32001436; 1 more
- Dab2: (TS15, RNA in situ) PMID:15769480
- Dcn: (TS17, immunohistochemistry) PMID:24272803
- Dct: (TS21, RNA in situ) PMID:11543611; (TS20, RNA in situ) PMID:11543611; 1 more
- Ddx3x: (TS28, northern) PMID:8649829
- Dennd2b (DENN domain containing 2B): (TS19, RNA in situ) PMID:19843505
- Dhfr: (TS20, RNase protection) PMID:1989904; (TS21, RNase protection) PMID:1989904
- Dlk1: (TS17, RNA in situ) PMID:26238476
- Dlx5: (TS20, RNase protection) PMID:9763476; (TS13, RNA in situ) PMID:11069141
- Dlx6: (TS13, RNA in situ) PMID:11069141
- Dnajb9: (TS16, RT-PCR) PMID:15778864
- Dpf1: (TS24, northern) PMID:10602997
- Dpf2: (TS24, northern) PMID:10602997
- Dppa2: (TS21, RT-PCR) PMID:16990585
- Dppa4: (TS21, RT-PCR) PMID:16990585
- Dtna: (TS25, western) PMID:15261837
- Dvl2: (TS15, RNA in situ) PMID:8887313
- E230032D23Rik: (TS24, RT-PCR) PMID:22595876; (TS21, RT-PCR) PMID:22595876
- Ebf2: (TS20, RT-PCR) PMID:33732701; (TS21, RT-PCR) PMID:33732701
- Efemp1: (TS15, RNA in situ) PMID:11741941
- Egln1: (TS19, immunohistochemistry) PMID:26972007
- Ehhadh: (TS19, northern) PMID:11171065
- Emcn: (TS15, immunohistochemistry) PMID:29877568
- Emilin3: (TS13, RNA in situ) PMID:22334695
- En1: (TS15, western) PMID:7624797; (TS24, northern) PMID:2907320; 1 more
- En2: (TS20, northern) PMID:2892757; (TS15, western) PMID:7624797
- Enah: (TS13, RNA in situ) PMID:10069337; (TS22, western) PMID:8861907; 5 more
- Epas1: (TS23, RNA in situ) PMID:9545558
- Epha3: (TS18, RNA in situ) PMID:7522971; (TS15, RNA in situ) PMID:7522971
- Epo: (TS13, RT-PCR) PMID:24309470; (TS15, RT-PCR) PMID:24309470; 1 more
- Ercc3 (excision repair cross-complementing rodent repair deficiency, complementation group 3): (TS22, northern) PMID:7805288
- Ercc6l (excision repair cross-complementing rodent repair deficiency complementation group 6 like): (TS17, RT-PCR) PMID:15917148
- Erg: (TS14, immunohistochemistry) PMID:21932312
- Ess2: (TS16, RT-PCR) PMID:15778864
- Etl4 (enhancer trap locus 4): (TS15, knock-in reporter) PMID:9706697
- Etnk2: (TS21, RT-PCR) PMID:18755794
- Evx2: (TS21, RT-PCR) PMID:21637793
- Eya4: (TS15, RNA in situ) PMID:9887327; (TS19, RNA in situ) PMID:9887327
- Ezh1 (enhancer of zeste 1 polycomb repressive complex 2 subunit): (TS24, RT-PCR) PMID:9584197; (TS26, RT-PCR) PMID:9584197
- Ezh2: (TS24, RT-PCR) PMID:9584197; (TS26, RT-PCR) PMID:9584197
- Fabp4: (TS20, RT-PCR) PMID:33732701; (TS21, RT-PCR) PMID:33732701
- Fam181b: (TS17, RNA in situ) PMID:26238476
- Fam220a: (TS17, western) PMID:23917203; (TS23, western) PMID:23917203; 3 more
- Fap: (TS25, RT-PCR) PMID:9139873; (TS22, RT-PCR) PMID:9139873
- Fendrr: (TS15, RT-PCR) PMID:23369715
- Fgf1: (TS21, northern) PMID:2318343
- Fgf2: (TS21, northern) PMID:11573950; (TS21, northern) PMID:2318343; 1 more
- Fgf3: (TS15, northern) PMID:3293998
- Fgf4: (TS22, RT-PCR) PMID:9046041; (TS19, RT-PCR) PMID:1531642; 2 more
- Fgf5: (TS21, northern) PMID:2318343
- Fgf6: (TS18, RT-PCR) PMID:7588068; (TS16, RT-PCR) PMID:7588068
- Fgf8: (TS12, RNA in situ) PMID:12223417; (TS12, RNA in situ) PMID:19539783
- Fgfbp1: (TS13, RNA in situ) PMID:9178765
- Fgfr1: (TS22, northern) PMID:8382556; (TS19, northern) PMID:8382556
- Fgfr2: (TS19, northern) PMID:8382556; (TS22, northern) PMID:8382556
- Fgfr3: (TS22, northern) PMID:8382556; (TS19, northern) PMID:8382556
- Fibin: (TS16, RT-PCR) PMID:21615908; (TS26, RT-PCR) PMID:21615908; 3 more
- Flrt2: (TS14, RNA in situ) PMID:18448090
- Flrt3: (TS13, knock-in reporter) PMID:18448090
- Flt4: (TS15, immunohistochemistry) PMID:29877568; (TS19, immunohistochemistry) PMID:29877568; 1 more
- Fmn1: (TS20, northern) PMID:2392150; (TS14, northern) PMID:2392150; 5 more
- Fosl2: (TS24, RT-PCR) PMID:7700631; (TS26, RT-PCR) PMID:7700631; 3 more
- Foxa2: (TS16, RT-PCR) PMID:15778864; (TS13, RNA in situ) PMID:12091315
- Foxf1: (TS20, RNA in situ) PMID:17962963
- Fzd1: (TS17, RNA in situ) PMID:35831952; (TS17, RNA in situ) PMID:10559494; 3 more
- Fzd10: (TS17, RNA in situ) PMID:35831952; (TS19, RNA in situ) PMID:35831952; 1 more
- Fzd2: (TS22, RT-PCR) PMID:11845287; (TS20, RT-PCR) PMID:11845287
- Fzd3: (TS19, RNA in situ) PMID:35831952; (TS17, RNA in situ) PMID:35831952
- Fzd4: (TS19, RNA in situ) PMID:35831952
- Fzd5: (TS19, RNA in situ) PMID:35831952
- Fzd6: (TS19, RNA in situ) PMID:35831952; (TS17, RNA in situ) PMID:35831952; 1 more
- Fzd7: (TS17, RNA in situ) PMID:35831952; (TS19, RNA in situ) PMID:35831952; 1 more
- Fzd8 (frizzled class receptor 8): (TS17, RNA in situ) PMID:35831952; (TS19, RNA in situ) PMID:35831952
- Fzd9 (frizzled class receptor 9): (TS19, RNA in situ) PMID:35831952
- G2e3: (TS20, knock-in reporter) PMID:18511420; (TS17, knock-in reporter) PMID:18511420; 1 more
- G6pdx: (TS22, RT-PCR) PMID:9169132
- Gabpb1: (TS13, RNA in situ) PMID:17683524
- Gad1: (TS21, RT-PCR) PMID:7935469; (TS21, western) PMID:7935469
- Gapdh: (TS15, RT-PCR) PMID:28893950
- Gas1: (TS15, RNA in situ) PMID:11356029
- Gata5: (TS16, RT-PCR) PMID:15778864
- Gata6: (TS20, immunohistochemistry) PMID:14516673; (TS15, RNA in situ) PMID:29197504
- Gatm: (TS25, northern) PMID:12671064
- Gbx1: (TS13, RNA in situ) PMID:14745958
- Gcm1: (TS15, RT-PCR) PMID:9770492
- Gcm2: (TS15, RT-PCR) PMID:9770492
- Gcn1: (TS22, RT-PCR) PMID:32324833
- Gdf6: (TS17, RT-PCR) PMID:16104381
- Gdnf (glial cell line derived neurotrophic factor): (TS20, RNA in situ) PMID:8854889
- Gjc1: (TS16, RT-PCR) PMID:15778864
- Gjd4: (TS24, RT-PCR) PMID:15466892; (TS27, northern) PMID:15466892; 1 more
- Gkn2: (TS21, RT-PCR) PMID:25290738
- Gli1 (GLI-Kruppel family member GLI1): (TS19, RNA in situ) PMID:12385751; (TS16, RT-PCR) PMID:7588068; 1 more
- Gli2: (TS19, RNA in situ) PMID:12385751
- Gli3 (GLI-Kruppel family member GLI3): (TS19, RNA in situ) PMID:12385751; (TS19, RT-PCR) PMID:14597572
- Glis1 (GLIS family zinc finger 1): (TS17, RNA in situ) PMID:12385751
- Gna12: (TS16, RT-PCR) PMID:15778864
- Gnpat: (TS19, northern) PMID:11171065
- Gpr161: (TS13, RNA in situ) PMID:23332756
- Gsc: (TS17, RNA in situ) PMID:8101169
- Gsdme: (TS28, northern) PMID:8649829
- H19: (TS19, northern) PMID:11861473; (TS21, RNase protection) PMID:9234689; 3 more
- Hacl1: (TS19, northern) PMID:11171065
- Hat1: (TS20, immunohistochemistry) PMID:23754951
- Hc: (TS21, RT-PCR) PMID:8138038; (TS25, RT-PCR) PMID:8138038; 3 more
- Hdac2: (TS22, western) PMID:25329411
- Herc2: (TS24, RNase protection) PMID:10441737
- Hexim1: (TS20, immunohistochemistry) PMID:20940258
- Hgf: (TS18, RT-PCR) PMID:8681797
- Hif1a: (TS23, RNA in situ) PMID:9545558
- Hira: (TS16, RT-PCR) PMID:15778864
- Hlx: (TS20, RNase protection) PMID:1672660
- Hmga1: (TS25, northern) PMID:7651535; (TS21, northern) PMID:7651535; 6 more
- Hmga2: (TS17, northern) PMID:7651535; (TS22, northern) PMID:7651535; 4 more
- Hotair: (TS21, RT-PCR) PMID:21637793; (TS20, RNA in situ) PMID:27977683
- Hoxa2: (TS15, RNA in situ) PMID:8102800
- Hoxa3: (TS15, RNA in situ) PMID:8102800
- Hoxa4: (TS20, northern) PMID:2441396
- Hoxa9: (TS20, northern) PMID:9524228; (TS20, RT-PCR) PMID:9524228; 1 more
- Hoxb13: (TS15, RT-PCR) PMID:10885747; (TS14, RT-PCR) PMID:8756292; 1 more
- Hoxb5: (TS21, RNase protection) PMID:1989904; (TS20, RNase protection) PMID:1989904
- Hoxb6: (TS15, RT-PCR) PMID:11290297; (TS15, RNA in situ) PMID:8770553
- Hoxb9 (homeobox B9): (TS20, RT-PCR) PMID:9892669
- Hoxc10: (TS28, RT-PCR) PMID:24155669; (TS27, RT-PCR) PMID:24155669; 6 more
- Hoxc11: (TS24, RT-PCR) PMID:24155669; (TS28, RT-PCR) PMID:24155669; 5 more
- Hoxc12: (TS22, RT-PCR) PMID:24155669; (TS24, RT-PCR) PMID:24155669; 4 more
- Hoxc13: (TS13, RT-PCR) PMID:24155669; (TS27, RT-PCR) PMID:24155669; 5 more
- Hoxc4: (TS26, RT-PCR) PMID:24155669; (TS22, RT-PCR) PMID:24155669; 5 more
- Hoxc5: (TS19, RT-PCR) PMID:24155669; (TS13, RT-PCR) PMID:24155669; 5 more
- Hoxc6: (TS24, RT-PCR) PMID:24155669; (TS28, RT-PCR) PMID:24155669; 5 more
- Hoxc8: (TS26, RT-PCR) PMID:24155669; (TS28, RT-PCR) PMID:24155669; 6 more
- Hoxc9: (TS24, RT-PCR) PMID:24155669; (TS13, RT-PCR) PMID:24155669; 5 more
- Hoxd10 (homeobox D10): (TS21, RT-PCR) PMID:21637793; (TS17, RNA in situ) PMID:26238476; 1 more
- Hoxd11: (TS17, RNA in situ) PMID:26238476; (TS21, RT-PCR) PMID:21637793
- Hoxd12: (TS14, RT-PCR) PMID:8756292; (TS16, RT-PCR) PMID:8756292; 1 more
- Hoxd13 (homeobox D13): (TS15, RT-PCR) PMID:11290297; (TS21, RT-PCR) PMID:21637793
- Hoxd8: (TS21, RT-PCR) PMID:21637793
- Hoxd9: (TS20, RT-PCR) PMID:9892669; (TS15, RNA in situ) PMID:35770682; 2 more
- Hsd17b4: (TS19, western) PMID:11171065; (TS19, northern) PMID:11171065
- Hsd3b1 (hydroxy-delta-5-steroid dehydrogenase, 3 beta- and steroid delta-isomerase 1): (TS21, RT-PCR) PMID:16920405; (TS19, RT-PCR) PMID:16920405; 1 more
- Hus1: (TS24, northern) PMID:10395797
- Id1: (TS19, northern) PMID:1426618; (TS20, northern) PMID:1426618; 4 more
- Ifng (interferon gamma): (TS21, RT-PCR) PMID:8138038; (TS23, RT-PCR) PMID:8138038; 4 more
- Igf1 (insulin-like growth factor 1): (TS19, RNA in situ) PMID:10926090
- Igf2: (TS19, northern) PMID:11861473; (TS28, RNase protection) PMID:7524092; 1 more
- Igf2os: (TS21, northern) PMID:8398118; (TS16, northern) PMID:8398118
- Igf2r: (TS20, RT-PCR) PMID:7894489
- Il17b: (TS15, RT-PCR) PMID:15596145
- Il1a: (TS20, RT-PCR) PMID:8138038; (TS21, RT-PCR) PMID:8138038; 4 more
- Il1b: (TS20, RT-PCR) PMID:8138038; (TS16, RT-PCR) PMID:8138038; 4 more
- Il1rl1: (TS20, RNase protection) PMID:8131748; (TS21, RNase protection) PMID:8131748; 3 more
- Il3: (TS18, RT-PCR) PMID:8138038; (TS25, RT-PCR) PMID:8138038; 4 more
- Il6: (TS18, RT-PCR) PMID:8138038; (TS21, RT-PCR) PMID:8138038; 4 more
- Il7r: (TS17, RT-PCR) PMID:19429912
- Impa1 (inositol (myo)-1(or 4)-monophosphatase 1): (TS17, RNA in situ) PMID:23205734; (TS15, RNA in situ) PMID:23205734
- Impa2: (TS17, RNA in situ) PMID:23205734; (TS15, RNA in situ) PMID:23205734
- Ins1: (TS20, RT-PCR) PMID:8421685; (TS21, RT-PCR) PMID:8421685; 6 more
- Ins2: (TS20, RT-PCR) PMID:8421685; (TS20, RT-PCR) PMID:7729600; 7 more
- Insl3: (TS21, RT-PCR) PMID:9110312; (TS22, RT-PCR) PMID:9110312; 2 more
- Insm1: (TS16, RT-PCR) PMID:15778864
- Itga4: (TS14, immunohistochemistry) PMID:11118892
- Itga5: (TS15, immunohistochemistry) PMID:9334279
- Itga6: (TS13, RNA in situ) PMID:15366018; (TS15, RT-PCR) PMID:7583004; 1 more
- Kcnq1ot1: (TS17, RT-PCR) PMID:23028363
- Kdr: (TS20, RNA in situ) PMID:8423988
- Kit: (TS21, RT-PCR) PMID:23463509
- Klf4: (TS19, RNA in situ) PMID:12845703; (TS20, RNA in situ) PMID:12845703; 1 more
- Krt5: (TS15, immunohistochemistry) PMID:26690418; (TS17, immunohistochemistry) PMID:26690418
- Laptm5: (TS18, northern) PMID:8661146
- Ldb3: (TS21, RT-PCR) PMID:22846424; (TS28, RT-PCR) PMID:22846424
- Lef1: (TS20, RNA in situ) PMID:18689798
- Lfng: (TS20, northern) PMID:10341080
- Lif: (TS25, RT-PCR) PMID:8138038; (TS23, RT-PCR) PMID:8138038; 4 more
- Lin28a: (TS17, RNA in situ) PMID:18077221
- Lmbr1: (TS19, RT-PCR) PMID:25252942
- Lmx1b (LIM homeobox transcription factor 1 beta): (TS21, immunohistochemistry) PMID:20589901
- Lnpk: (TS21, RT-PCR) PMID:21637793
